# ketone body biosynthetic process

Organism: Caenorhabditis elegans
Source: Gene Ontology annotations
Aspect: biological process
Evidence codes: IBA biological aspect of ancestor

The chemical reactions and pathways resulting in the formation of ketone bodies, any one of the three substances: acetoacetate, D-3-hydroxybutyrate (beta-hydroxybutyrate) or acetone. Biosynthesis involves the formation of hydroxymethylglutaryl-CoA, which is cleaved to acetate and acetyl-CoA.

Genes annotated directly (1):
- Y71G12B.10 (hydroxymethylglutaryl-CoA lyase): involved in, IBA

Identifier: GO:0046951
Synonyms: ketogenesis; ketone body anabolism; ketone body biosynthesis; ketone body formation; ketone body synthesis
Parent terms: is a small molecule biosynthetic process; is a fatty acid derivative biosynthetic process
